Organism: Drosophila melanogaster
Source: FlyBase phenotype annotations (phenotypic class, or the anatomical structure affected)

Genes whose perturbation gives this phenotype (3):
- eIF2α: eIF2α<G0272> PMID:22500638
- rhea (rhea): rhea<ABS2> (embryonic stage) PMID:38662776; rhea<ABS3> (embryonic stage) PMID:38662776
- shi (shibire): shi<2> (conditional ts) PMID:15824135

Further genes annotated to more specific terms (245):
ab, akirin, Akt, Alh, alphaTub84B, Amph, Antp, aop, aos, ap, ari-1, Arl8, Arp3, barr, beta4GalNAcTA, betaTub56D, bib, blow, bocks, br, bsd, byn, C3G, cass, Cdk1,
cdm, CG5608, cher, chn, Chro, Cln7, Col4a1, cora, cpx, crp, csw, da, DAAM, Dad, Delta, dnc, dnt, dock, dos, dpp, dpr10, Dr, drl, Dyb, E(spl)m8-HLH,
east, ed, Egfr, EloB, emc, en, ens, esg, eve, eya, Fas3, FIG4, flw, Fmr1, foi, fon, form3, futsch, gcm, Gel, Git, GluRIIA, Grip, Gug, Gyc76C,
HDAC6, Hem, HLH54F, hoip, how, htl, iav, if, Ilk, insc, KaiR1D, Kdm2, Kdm5, Khc, klar, kn, koi, kon, ksr, kuk, l(1)adl1, l(2)efl, l(3)neo38, Lam, LanA,
LanB1, lbe, lin, lmd, lms, lola, lqf, Lsm11, mam, mas, mbc, Mef2, Mhc, mib2, Mical, mid, mir-1, mir-8, mir-92b, Mitofilin, Mlp84B, Mon1, Msp, Msp300, mspo,
mTor, mute, myo, mys, N, nau, neur, nkd, Nlg2, nocte, nom, Nos, Nuak, numb, org-1, Pak, park, pav, Pen, Pex5, Pfk, Pglym78, PIG-B, Pink1, pio,
Pkg21D, pll, pnt, polo, pon, Poxm, pros, ptc, PyK, pyr, Rae1, Raf, Ras85D, ReepA, retn, rho, rictor, robo1, rols, rost, rt, rut, RyR, S, salm,
SCAR, sd, Sdc, Sec5, SERCA, sgg, SH3PX1, shakB, shot, Sin3A, sing, Six4, skd, sli, slou, slow, sls, SmD3, Smn, sns, Sod1, Sol1, spdo, spen, spi,
spz, sr, Stacl, Stat92E, stau, stck, stumps, Su(H), Svip, sxc, Syp, Syx18, TER94, tey, ths, Tig, tin, tn, tok, Tpi, trn, Tsp, tsr, tub, tum,
tup, tw, twi, Ubc10, Ubx, unc-13, vg, vn, vnd, Vrp1, WASp, wb, wech, wg, Whamy, Wnt5, wts, Zasp52, zfh1, zip

Phenotype: larval somatic muscle
Somatic muscle of the late embryo (stage 17+) or larva that is part of the fully developed larval musculature.
Identifier: FBbt:00058297
Synonyms: embryonic/larval skeletal muscle; embryonic/larval somatic muscle
Parent terms: is a somatic muscle; part of larval muscle system
Child terms with annotated genes: larval somatic muscle cell (238); embryonic/larval tendon cell (1); embryonic/larval hypodermal muscle (171); pharyngeal muscle (8)
